SMOC2 (Homo sapiens): relations recorded in MSigDB transcription factor motif sets

SMOC2 has its expression controlled by ATP12A; DDIT3; POU3F2; SREBF1; TCF3; TEAD1.